GO term: fructose 6-phosphate aldolase activity
Species: Danio rerio
Database: Gene Ontology annotations
Description: Catalysis of the reaction: D-fructose-6-phosphate = dihydroxyacetone + D-glyceraldehyde-3-phosphate.
Identifier: GO:0097023
Parent terms: is a aldehyde-lyase activity
Aspect: molecular function
Evidence codes: IEA electronic annotation; ISS sequence or structural similarity

Genes annotated directly (1):
- dcph1 (damage control phosphatase 1): enables, ISS; IEA
